# PMC4002480-pone.0095987.pdf-1-Down-regulated

Organism: Homo sapiens
Source: Enrichr library Rummagene signatures
Set type: gene sets mined from supplementary tables of open-access papers
Resource: https://rummagene.com/

Labelled down (16):
- TNF (tumor necrosis factor)
- IL6 (interleukin 6)
- LDLRAD4 (low density lipoprotein receptor class A domain containing 4)
- ESM1 (endothelial cell specific molecule 1)
- SLITRK1 (SLIT and NTRK like family member 1)
- VIT (vitrin)
- SLITRK6 (SLIT and NTRK like family member 6)
- DUSP6 (dual specificity phosphatase 6)
- RUNX1T1 (RUNX1 partner transcriptional co-repressor 1)
- ARL14 (ARF like GTPase 14)
- KLF14 (KLF transcription factor 14)
- GALNT13 (polypeptide N-acetylgalactosaminyltransferase 13)
- GMNC (geminin coiled-coil domain containing)
- MYCT1 (MYC target 1)
- CLDN14 (claudin 14)
- KCNJ2 (potassium inwardly rectifying channel subfamily J member 2)

Study: PMC4002480
